Organism: Homo sapiens
Source: miEAA, SM2miR mature

microRNAs (5):
hsa-miR-1260b, hsa-miR-151a-3p, hsa-miR-223-3p, hsa-miR-27a-3p, hsa-miR-34a-5p

microRNA set: Genistein
